Organism: Caenorhabditis elegans
Source: Alliance of Genome Resources disease annotations
Evidence codes: IEA electronic annotation

Associated genes (2):
- ndk-1 (Nucleoside diphosphate kinase): implicated via orthology, IEA based on awd (Dme)
- gap-1 (C2 domain-containing protein;GTPase Activating Protein family;Ras GTPase-activating protein gap-1): implicated via orthology, IEA based on IRA1 (Sce), IRA2 (Sce)

Further genes annotated to more specific terms (3):
snfc-5 coq-6 nfm-1

Disease: neurofibromatosis
A group of disorders characterized by an autosomal dominant pattern of inheritance with high rates of spontaneous mutation and multiple neurofibromas or neurilemmomas. NEUROFIBROMATOSIS 1 (generalized neurofibromatosis) accounts for approximately 95% of cases, although multiple additional subtypes (e.g., NEUROFIBROMATOSIS 2, neurofibromatosis 3, etc.) have been described. (From Neurochirurgie 1998 Nov;44(4):267-72)
Identifier: DOID:8712
Synonyms: Multiple Neurofibroma; multiple neurofibromas; neurofibromatoses; neurofibromatosis syndrome; neurofibromatosis syndromes
Parent terms: is a autosomal dominant disease; is a RASopathy; is a Nervous System Heredodegenerative Disorders; is a Neurocutaneous Syndromes; is a Hereditary Neoplastic Syndromes; is a neurofibroma
Child terms with annotated genes: neurofibromatosis 1 (1); schwannomatosis (3)
